melanocortin receptor activity
Danio rerio, Gene Ontology annotations

Combining with melanocortin to initiate a change in cell activity.

Identifier: GO:0004977
Parent terms: is a G protein-coupled peptide receptor activity
Child terms with annotated genes: corticotropin receptor activity (2); beta-endorphin receptor activity (1); melanocyte-stimulating hormone receptor activity (3)
Aspect: molecular function
Evidence codes: IBA biological aspect of ancestor; IDA direct assay; IEA electronic annotation

Genes annotated directly (5):
- mc2r (melanocortin 2 receptor): enables, IEA
- mc3r (melanocortin 3 receptor): enables, IEA
- mc4r (melanocortin 4 receptor): enables, IDA PMID:23869017; IEA
- mc5ra (melanocortin 5a receptor): enables, IEA; IBA
- mc5rb (melanocortin 5b receptor): enables, IEA; IBA

Further genes annotated to more specific terms (2):
mrap, oprm1
